# CDK1 (cyclin dependent kinase 1)

Organism: Homo sapiens
Source: KEA3, The Kinase Library library
Content: substrates predicted from peptide-array kinase motifs

Predicted substrates (713):
ABL1, ABL2, ABRA, ACIN1, ACSL4, ACTMAP, ADAR, ADD1, ADD2, ADD3, ADGRG1, AFAP1, AFDN, AGAP1, AGAP2, AGAP3, AGGF1, AHCTF1, AKAP10, AKAP17A, AKIRIN1, AKIRIN2, AKT1S1, ALKBH5, ALPK3,
ANK2, ANKLE2, ANKRD11, ANKRD13D, ANKRD34B, ANO2, ANO8, APC, APC2, API5, APIP, ARHGAP17, ARHGAP22, ARHGAP4, ARHGEF1, ARHGEF16, ARHGEF17, ARHGEF18, ARHGEF40, ARHGEF5, ARHGEF7, ARID3A, ARID5A, ASAP1, ASNSD1,
ATAD2, ATF6, ATF7IP, ATG4C, ATP2B1, AUTS2, BAG3, BARX1, BBC3, BBX, BCAR1, BCL11A, BCL11B, BCL2L12, BCL6, BCL9L, BCOR, BCR, BEGAIN, BEND5, BEST3, BICC1, BLTP1, BLTP3A, BLTP3B,
BRAF, BRAP, BRME1, BRMS1L, BRSK1, BSDC1, BTBD7, BUD13, C2CD2L, C2CD3, C2CD5, CACNA1H, CACTIN, CAMSAP2, CAMSAP3, CARD9, CARMIL2, CASKIN1, CASS4, CAVIN3, CCDC137, CCDC138, CCDC86, CCDC88C, CCDC97,
CD2BP2, CDAN1, CDC20, CDC42BPB, CDC6, CDCA5, CDK5R2, CDKN2AIP, CDR2, CELSR3, CENPT, CEP162, CEP164, CEP43, CEP89, CHAMP1, CHD2, CHD7, CHMP7, CIC, CIT, CLIP2, CNOT1, CNOT10, CNOT2,
COIL, COL14A1, COL7A1, CREBZF, CROCC, CRY2, CRYBG1, CRYBG3, CSDE1, CT83, CTNNBL1, CTNND2, CTR9, CUL9, DAP, DBF4, DCHS1, DCTN1, DDX24, DEAF1, DENND1A, DIDO1, DLG1, DLG5, DMWD,
DMXL1, DNAJB1, DNAJC30, DNAJC6, DNLZ, DNM1L, DNM3, DNMT1, DOCK4, DOCK5, DOK3, DOP1B, DPF2, DRD2, DRD4, DST, DTX1, DUS3L, DUSP8, DYNC1LI1, E2F4, E2F7, E2F8, EEF2, EFHC2,
EFHD2, EGLN2, EHBP1, EHMT2, EI24, ELK1, EMILIN1, ENDOV, EP400, EPN1, ERRFI1, ESCO2, FAM110A, FAM161B, FAM168B, FAM171A1, FAM171B, FAM178B, FANCG, FBF1, FBRS, FBXO28, FBXW5, FCHSD2, FGD2,
FLNA, FLNB, FLNC, FMNL1, FNBP1, FNDC3A, FOXK1, FOXL2, FOXN3, FOXO1, FOXP1, FPGS, FRMD4A, FZR1, GAB1, GAREM1, GAREM2, GAS2L1, GAS2L3, GATA2, GATA3, GLYR1, GMPS, GPHN, GPR162,
GPRIN3, GSE1, GSTA1, GSTA2, GSTA3, GTF3C2, H1-2, H1-4, H1-5, HADHA, HAO2, HDLBP, HELB, HEPACAM, HIVEP1, HIVEP2, HJURP, HMCES, HMGA2, HMGCS1, HNRNPK, HNRNPUL1, HPS6, HSF1, HSPA12B,
HTATSF1, HTT, IKBKE, IL16, ILF3, ILRUN, INCENP, ING5, INO80B, INPP5D, INPP5F, INPPL1, INSIG1, IPMK, IQCE, IRAK1, IRS2, IRS4, ITCH, ITPKB, JADE1, JAG1, JAG2, JUND, KALRN,
KANK2, KAT5, KAT6A, KAT6B, KAT7, KCNB1, KCNH2, KCNQ3, KCTD14, KDF1, KDM2B, KIAA1217, KIAA1671, KIF13B, KIF1C, KIF26A, KLF11, KLF6, KLHDC4, KLHL9, KLRG2, KMT2B, KMT5C, KRI1, LARP1B,
LARP4, LARP4B, LENG8, LIG1, LIG3, LIN54, LMNB2, LPP, LRATD1, LRFN4, MACF1, MACIR, MADD, MAGI3, MAP1A, MAP2, MAP2K1, MAP3K11, MAP3K6, MAP4, MAP4K3, MAP7D1, MAP7D2, MAPK13, MAPKBP1,
MARCKS, MARCKSL1, MARVELD2, MAST2, MAST3, MBOAT7, MCC, MCTP1, MDC1, MECP2, MED12, MED14, MED9, MGA, MICAL3, MIS18BP1, MKI67, MNAT1, MNMIP1, MON1B, MPHOSPH8, MPLKIP, MRTFB, MSL2, MSL3,
MSL3B, MTCL1, MTUS2, MTX1, MVB12B, MYBBP1A, MYC, MYCN, MYH7, MYO9B, MYPN, MZF1, MZT2B, NACA, NASP, NCBP3, NCKAP5L, NCOA2, NCOA3, NCOR2, NDUFA12, NECAB2, NEFH, NEK1, NFAT5,
NFATC2, NFATC2IP, NFATC4, NFIC, NHSL3, NINL, NIPBL, NKX2-4, NKX2-5, NOM1, NOP9, NPAT, NSD2, NUAK1, NUFIP2, NUP160, OPHN1, OSBPL3, OSBPL5, P2RY2, PAIP1, PAK4, PALB2, PALM, PALMD,
PANK1, PAPOLA, PARG, PARP14, PARP2, PCLO, PCNT, PDE3B, PDS5B, PDZD4, PDZD8, PEAR1, PEG10, PELP1, PERM1, PHACTR3, PHF20, PHF3, PHIP, PHLDB1, PI4K2A, PIEZO1, PIK3R2, PIKFYVE, PKN1,
PKN3, PLAA, PLAGL1, PLCH1, PLEC, PLEKHA4, PLEKHG3, PLEKHG5, PLEKHH1, PLEKHN1, PLEKHO2, PLPPR4, POGZ, POM121, POMT2, PPM1D, PPP1R12A, PPP1R12C, PPP1R13B, PPP1R18, PPP1R1A, PPP1R37, PPP1R3D, PPP4R3B, PRC1,
PRDM2, PRICKLE3, PRKAG2, PROB1, PROSER1, PROSER3, PRP4K, PRR11, PRR12, PRR14, PRR14L, PRR36, PRRC2B, PRX, PTBP3, PTDSS1, PTHLH, PTPN1, PTTG1, PTTG2, PYCR2, PYGO2, R3HDM1, RAB42, RAB44,
RABEPK, RAD9A, RAI1, RAI14, RALBP1, RANBP2, RAP1GAP, RAPGEF1, RAPGEF2, RAPGEF6, RASA4, RASA4B, RASAL3, RB1, RBBP6, RBL1, RBL2, RBM15, RBM27, RBMX2, RBMXL1, RBPJ, RCOR2, RECQL5, RELL1,
REPS2, RERE, REV1, REV3L, REXO1, RFX2, RGL3, RGPD1, RGPD2, RGPD3, RGPD4, RGS3, RIF1, RIOK3, RNF213, RNF38, RNPS1, RPL12, RPL31, RPRD2, RPS6KA4, RREB1, RRP15, RSBN1, RSBN1L,
RSF1, RSL1D1, RUNDC1, RUSC2, SACK1H, SAMD11, SAMD14, SCAF1, SCAF11, SCAP, SCARF2, SCNM1, SEC61B, SEC62, SEMA4C, SETD1A, SETD2, SF3B1, SGPP1, SH3PXD2A, SH3PXD2B, SIPA1L1, SIPA1L2, SIPA1L3, SIRT2,
SIRT6, SIT1, SKP2, SLAIN2, SLBP, SLC16A7, SLC29A2, SLC2A6, SLC39A10, SLC41A1, SLC45A4, SLC9A9, SLF2, SLX4, SMAP1, SMARCA2, SMARCA5, SMARCC1, SMC4, SMN1, SMN2, SNAI1, SNAPIN, SNX15, SNX22,
SORBS1, SORBS3, SOX18, SP2, SPEG, SPEN, SRCAP, SRF, SRGAP3, SRP72, SRRM1, SRRM2, SRSF2, SSH2, SSH3, STIM1, STK10, STK11IP, STMN1, STMN2, STMN3, STRN4, STUB1, SUV39H1, SUV39H2,
SYBU, SYDE2, SYNJ2, SYNPO, SZT2, TACC2, TAF4, TANC2, TAOK2, TASOR2, TBC1D14, TBCCD1, TBCEL, TBKBP1, TCOF1, TEPSIN, TET3, TFPT, THEMIS, THRAP3, TICRR, TIPIN, TJAP1, TJP3, TK1,
TMED8, TMEM131, TMEM94, TMIGD2, TNFRSF11A, TNK2, TNRC18, TNS3, TOGARAM1, TOR4A, TP53BP1, TPD52L2, TPR, TRAPPC2, TRAPPC2B, TRPS1, TSC22D4, TTC28, TTN, TUSC1, TUT4, TUT7, TWIST1, TXNRD3, UBA6,
UBE2E1, UBE2I, UBE2O, UBE2S, UBTF, UBXN7, UCKL1, UFD1, URB1, USP21, USP24, USP34, USP36, USP37, USP42, USP6NL, VASH1, VGLL4, VIRMA, VPS37D, WASHC2A, WASHC2C, WDFY4, WDR44, WDR47,
WDR74, WEE1, WIPF1, WIZ, WNK3, WTIP, XIRP2, XRCC1, YEATS2, ZBTB16, ZC3H13, ZC3H18, ZC3HC1, ZCCHC7, ZCCHC8, ZDHHC14, ZDHHC23, ZEB1, ZEB2, ZFC3H1, ZFHX2, ZFHX3, ZFPL1, ZMYM2, ZMYM3,
ZNF174, ZNF264, ZNF324, ZNF335, ZNF358, ZNF385A, ZNF532, ZNF598, ZNF608, ZNF622, ZNF837, ZSWIM5, ZSWIM8
